Regulator (lncRNA or gene): GAS1RR (GAS1 adjacent regulatory RNA)
Species: Homo sapiens
Database: LncTarD

Positively regulated targets (1):
- GAS1 (growth arrest specific 1): Breast cancer, transcriptional regulation, Hedgehog signaling pathway(+); PMID 26418365

Negatively regulated targets (2):
- POU5F1 (POU class 5 homeobox 1): Breast cancer, tumorigenesis(+); PMID 26418365
- SOX2 (SRY-box transcription factor 2): Breast cancer, tumorigenesis(+); PMID 26418365
